Organism: Homo sapiens
Source: Alliance of Genome Resources disease annotations
Evidence codes: IEA electronic annotation; IMP mutant phenotype

Associated genes (12):
- ADRA1A (adrenoceptor alpha 1A): implicated via orthology, IEA based on Adra1a (Rno)
- COL1A1 (collagen type I alpha 1 chain): marker via orthology, IEA based on Col1a1 (Rno)
- COL3A1 (collagen type III alpha 1 chain): marker via orthology, IEA based on Col3a1 (Rno)
- CYP19A1 (cytochrome P450 family 19 subfamily A member 1): implicated, IMP PMID:21356374
- ELN (elastin): marker via orthology, IEA based on Eln (Rno)
- HIF1A (hypoxia inducible factor 1 subunit alpha): marker via orthology, IEA based on Hif1a (Rno)
- HTR2A (5-hydroxytryptamine receptor 2A): marker via orthology, IEA based on Htr2a (Rno)
- MMP7 (matrix metallopeptidase 7): marker via orthology, IEA based on Mmp7 (Rno)
- NGF (nerve growth factor): implicated via orthology, IEA based on Ngf (Rno)
- NOS3 (nitric oxide synthase 3): marker via orthology, IEA based on Nos3 (Rno)
- OPTN (optineurin): marker via orthology, IEA based on Optn (Rno)
- SOD2 (superoxide dismutase 2): marker via orthology, IEA based on Sod2 (Rno)

Disease: bladder neck obstruction
Blocked urine flow through the bladder neck, the narrow internal urethral opening at the base of the URINARY BLADDER. Narrowing or strictures of the URETHRA can be congenital or acquired. It is often observed in males with enlarged PROSTATE glands.
Identifier: DOID:13948
Synonyms: Bladder Outlet Obstruction; obstruction of bladder neck or vesicourethral orifice; urinary bladder neck obstruction
Parent terms: is a urethral obstruction; is a bladder disease; is a urinary tract obstruction
